Organism: Rattus norvegicus
Source: miEAA, miRWalk GO mature

microRNAs (6):
rno-miR-125a-5p rno-miR-132-3p rno-miR-290 rno-miR-292-5p rno-miR-338-3p rno-miR-664-3p

microRNA set: GO0031915 positive regulation of synaptic plasticity
